# positive regulation of transcription from RNA polymerase II promoter (GO:0045944)

Organism: Drosophila melanogaster
Source: FlyEnrichr library GO Biological Process 2018
Set type: genes annotated to a Gene Ontology biological process

Genes (140):
- Abd-B (Abdominal B)
- Adf1 (Adh transcription factor 1)
- akirin (akirin)
- ap (apterous)
- apt (apontic)
- ara (araucan)
- arm (armadillo)
- Asciz (ASCIZ zinc finger protein)
- ase (asense)
- Asx (Additional sex combs)
- Atf-2 (Activating transcription factor-2)
- ato (atonal)
- Atu (Another transcription unit)
- Axud1 (AXIN1 up-regulated 1)
- bap (bagpipe)
- bcd (bicoid)
- bowl (brother of odd with entrails limited)
- br (broad)
- bs (blistered)
- btd (buttonhead)
- btn (buttonless)
- Cdk12 (Cyclin-dependent kinase 12)
- Cf2 (Chorion factor 2)
- CG10887 (uncharacterized protein)
- CG15269 (uncharacterized protein)
- CG17328 (uncharacterized protein)
- CG17806 (uncharacterized protein)
- CG1894 (uncharacterized protein)
- CG3630 (uncharacterized protein)
- CG43058 (uncharacterized protein)
- CG6220 (uncharacterized protein)
- CG8312 (uncharacterized protein)
- CG8677 (uncharacterized protein)
- Chi (Chip)
- chm (chameau)
- chn (charlatan)
- ci (cubitus interruptus)
- CoRest (CoRest)
- CtBP (C-terminal Binding Protein)
- Ctr9 (Ctr9)
- cyc (cycle)
- D (Dichaete)
- d4 (d4)
- da (daughterless)
- Dfd (Deformed)
- dgrn (degringolade)
- Dif (Dorsal-related immunity factor)
- disco (disconnected)
- dl (dorsal)
- Doc1 (Dorsocross1)
- Doc2 (Dorsocross2)
- Doc3 (Dorsocross3)
- e(y)2b (enhancer of yellow 2b)
- Eip75B (Ecdysone-induced protein 75B)
- en (engrailed)
- enok (enoki mushroom)
- exd (extradenticle)
- ey (eyeless)
- eya (eyes absent)
- fkh (fork head)
- ftz-f1 (ftz transcription factor 1)
- GATAe (GATAe)
- grau (grauzone)
- H15 (H15)
- Hand (hand)
- hay (haywire)
- HLH54F (HLH54F)
- Hr3 (Hormone receptor 3)
- Hsf (Heat shock factor)
- indra (indra)
- Jra (Jun-related antigen)
- kay (kayak)
- key (kenny)
- Klf15 (Kruppel-like factor 15)
- lilli (lilliputian)
- lin (lines)
- maf-S (maf-S)
- MBD-R2 (MBD-R2)
- mbf1 (multiprotein bridging factor 1)
- MED10 (Mediator complex subunit 10)
- MED17 (Mediator complex subunit 17)
- MED19 (Mediator complex subunit 19)
- MED6 (Mediator complex subunit 6)
- Mef2 (Myocyte enhancer factor 2)
- mid (midline)
- mle (maleless)
- Mgtor (Megator)
- Myb (Myb oncogene-like)
- N (Notch)
- Ncoa6 (Nuclear receptor coactivator 6)
- NELF-B (NELF-B)
- NFAT (NFAT nuclear factor)
- nht (no hitter)
- Nipped-B (Nipped-B)
- Nup98-96 (Nucleoporin 98-96kD)
- opa (odd paired)
- pan (pangolin)
- pb (proboscipedia)
- Pk34A (Protein kinase at 34A)
- pnr (pannier)
- pnt (pointed)
- Pph13 (PvuII-PstI homology 13)
- prd (paired)
- Rcd1 (Reduction in Cnn dots 1)
- Rcd5 (Reduction in Cnn dots 5)
- Rel (Relish)
- ro (rough)
- run (runt)
- sc (scute)
- schlank (schlank)
- Scr (Sex combs reduced)
- sd (scalloped)
- sima (similar)
- slbo (slow border cells)
- SNCF (SoxNeuro Co-Factor)
- so (sine oculis)
- Sox102F (Sox102F)
- SoxN (SoxNeuro)
- SREBP (Sterol regulatory element binding protein)
- srl (spargel)
- ss (spineless)
- sv (shaven)
- Taf3 (TBP-associated factor 3)
- Tet (Ten-Eleven Translocation (TET) family protein)
- TfAP-2 (Transcription factor AP-2)
- TfIIA-L (Transcription factor IIA L)
- TfIIA-S (Transcription-factor-IIA-S)
- tgo (tango)
- tin (tinman)
- Tip60 (Tat interactive protein 60kDa)
- tj (traffic jam)
- Tl (Toll)
- tth (toothrin)
- ttk (tramtrack)
- tup (tailup)
- twi (twist)
- vg (vestigial)
- vnd (ventral nervous system defective)
- wor (worniu)
- zen (zerknullt)
